Disease: geleophysic dysplasia 1
Species: Rattus norvegicus
Database: Rat Genome Database disease ontology annotations
Description: A geleophysic dysplasia that has material basis in homozygous or compound heterozygous mutation in the ADAMTSL2 gene on chromosome 9q34.2.
Identifier: DOID:0111725
Synonyms: ADAMTSL2-RELATED CONDITION; GPHYSD1; Musladin-Lueke syndrome
Parent terms: is a autosomal recessive disease; is a geleophysic dysplasia
Evidence codes: ISO sequence orthology; ISS sequence or structural similarity

Genes annotated directly (1):
- Adamtsl2 (ADAMTS-like 2): ISO from OMIM; ISO from ClinVar PMID:18677313; ISS from MouseDO
